synaptonemal structure (GO:0099086)
Caenorhabditis elegans, WormEnrichr library GO Cellular Component GeneRIF

Set type: genes linked to the term through PubMed papers that mention both

Genes (13):
capg-1 csn-5 mus-81 plk-2 scc-3 spd-3 sun-1 syp-1 syp-2 syp-3 syp-4 wapl-1 zhp-3
